Organism: Danio rerio
Source: ZFIN single-gene phenotypes, by affected structure or process
Aspect: zebrafish anatomy

Genes whose perturbation gives this phenotype (1):
- fgf10a (fibroblast growth factor 10a): (neuroblast (sensu Vertebrata) mislocalised ventrally) nl6Tg + MO3-fgf10a ZDB-PUB-140220-17; (poorly differentiated) AB + MO3-fgf10a ZDB-PUB-140220-17

Phenotype: vagal placode 4
Epibranchial placode that gives rise to vagal ganglion 4.
Identifier: ZFA:0001300
Parent terms: is a epibranchial placode
